TRACAZOLATE
Homo sapiens, Harmonizome dataset DGIdb Drug Targets 2026

Link: https://dgidb.org/results?searchType=drug&searchTerms=TRACAZOLATE
Set type: drug
Association: protein-drug associations by data aggregation and curation
Measurement: association by data aggregation

Genes (8):
- CREBBP (CREB binding lysine acetyltransferase)
- MEN1 (menin 1)
- KMT2A (lysine methyltransferase 2A)
- GABRD (gamma-aminobutyric acid type A receptor subunit delta)
- TP53 (tumor protein p53)
- CYP1A2 (cytochrome P450 family 1 subfamily A member 2)
- CYP2D6 (cytochrome P450 family 2 subfamily D member 6 (gene/pseudogene))
- CYP3A4 (cytochrome P450 family 3 subfamily A member 4)
